Phenotype: reactive oxygen species metabolic process
Species: Danio rerio
Database: ZFIN single-gene phenotypes, by affected structure or process
Description: The chemical reactions and pathways involving a reactive oxygen species, any molecules or ions formed by the incomplete one-electron reduction of oxygen. They contribute to the microbicidal activity of phagocytes, regulation of signal transduction and gene expression, and the oxidative damage to biopolymers.
Identifier: GO:0072593
Synonyms: reactive oxygen species metabolism; ROS metabolic process
Parent terms: is a metabolic process
Child terms with annotated genes: reactive oxygen species biosynthetic process (2)
Aspect: biological process

Genes whose perturbation gives this phenotype (2):
- tomm70 (translocase of outer mitochondrial membrane 70): (increased occurrence) WT + MO1-tomm70a ZDB-PUB-170214-312
- spast (spastin): (process quality) WT + MO3-spast ZDB-PUB-160109-6

Further genes annotated to more specific terms (2):
badb, sirt1
